Factor: Med14 (mediator complex subunit 14)
Species: Mus musculus
Database: ChIP-Atlas target genes
Method: ChIP-seq peaks within 1 kb of the transcription start site, averaged over public experiments; at most 1,000 genes are listed

Genes ranked by mean peak score (1000):
Tti2, Eapp, Poldip3, Alyref2, Rdm1, Gtf3c6, Grcc10, Lrp6, Polr2a, Tex14, H3f3b, Gsta4, Atf4, H4c3, Ubb, Srsf7, Rpl26, Insig2, Hnrnph1, Rps12, Nabp1, Nucleolin, Gtf3c5, H2bc6, Erdr1x,
Ddx5, Cep95, H1f4, Tob1, H3c6, Mat2a, Chek1, Jund, Rps20, H1f2, Skp1, H2bc4, H2ac6, Tsc22d1, Ppia, Rpl3, H3c13, H2bc18, H4c11, Prdx1, Tatdn3, Nsl1, Fbxl3, Gtf2b, Cdk12,
Pole4, Srsf2, Mfsd11, Gtf2f1, Zbtb37, Gadd45b, Tex19.1, Cdc5l, Actb, H2bc21, H2ac21, H2ac20, Calr, Rpl7a, Med22, Rpl23, Rbm26, Fus, Znfx1, Hsp90aa1, Dynll1, Dars1, Bacc1, Pibf1, Dis3,
H3c15, H3c14, H2ac19, H2ac18, Mcu, Slbp, Krr1, H2ac25, Eif1, Ctnnb1, Hspa5, Npm1, Rps28, Ndufa7, Eef2, Tefm, Rps7, Zwilch, Rpl4, Txnip, Taf4, Rpl31, Btg1, Sf3b3, Cog4,
Rps27rt, Rab13, Klf7, Pcif1, H1f3, H2ax, Rps10, Mcm6, Taf1d, Bkgd, Urgcp, Fam53c, Rsrc2, Kntc1, BC005537, Srsf6, Eif4a1, H4f16, Sqstm1, Sod1, Calm1, H2ac24, Rps3, Ptma, Eef1a1,
Ctsl, Rps3a1, Rpl17, Slc3a2, Nop58, Rsrp1, H2bc24, H2bc23, H2ac23, Dnaja1, Tubb4b, H2az1, H4c17, Marcksl1, Hexim1, Rpl10a, Ndufc2, Jpt1, Prpsap2, Nasp, Spdl1, Baiap2, Amd2, Amd1, Actg1,
Hnrnpa1, Cbx5, Tpt1, Rpl13, Diaph3, Cln5, Fasn, H4c18, Ubc, Arl15, Rpl8, Serinc3, H3c7, H2bc9, Rpl18a, Srsf3, Neurog2, Sptan1, Pabpc1, Ndufs1, Eef1b2, Dhx9, H4c14, Anp32e, Rplp1,
Oaz1, Traf7, Stxbp4, Cox11, Odc1, Sub1, Rack1, Sfi1, Rpl41, Rbm39, Tuba1b, Epc1, Slc9a1, Pcna, Ccm2, Hnrnpc, Cct4, Rpl24, Rplp0, Csrnp2, Rps5, Hnrnpa2b1, Cbx3, Tuba4a, Utp14b,
Acsl3, Cirbp, Rpl36, Srsf5, Rpl15, Nkiras1, Alkbh3, Rps6, Klf5, Ftl1, Rpl12, Lrsam1, Calm2, Ints6, Zfp433, Gm32687, Rpl38, Zfp868, Hsp90ab1, Rps17, Ifrd1, Ppp1r10, Mrps18b, Rps2, Cks2,
Sap130, Nploc4, Rps19, Rps15a, Rps9, Commd6, Rps24, Raly, Tuba1c, Nufip2, Rhob, Zswim7, Ttc19, Kat7, Glul, Drg1, Clk1, H3c10, H2bc13, H2ac13, Ubxn4, Elobl, Prrc2a, Mettl16, Hmgb2,
Fos, Ywhae, H4c4, Luc7l2, Raf1, Rpl5, Rpsa, Topors, Tzmp1, Rps15, Nsun4, H2bc11, H2ac11, Sfpq, Txnrd1, Tank, Gapdh, Cfl1, Nfyc, Rnpc3, Ccn2, Cops3, Gosr1, Snx5, Mgme1,
Mtf2, Rnf19b, Ccn1, Gpx1, Gls, Ints14, Rpf1, Usp37, Cnot9, Ndufb1, Cpsf2, Iws1, Rps21, Mtg1, Hnrnpm, Zzz3, Plk2, Dot1l, Rab3gap1, Sf3b1, Zc3h10, Rps27a, Clhc1, Rpl28, Eed,
Yeats4, Hnrnpab, H2bc15, H2ac15, Heatr6, Dohh, Eloc, H2bc12, H2ac12, Rpl6, Otub1, Mtif2, Psmd5, Med1, Cited2, Btg2, Zfp869, Snrnp70, Smg5, Rpl32, H4c9, Wsb1, Snrpb, Nol7, Kdm5a,
Acyp2, Srp19, Rps4x, Rpl29, Specc1, Agk, Mrpl48, H2bc22, H2ac22, Zfp143, Hnrnpa3, Rpl9, Rabep1, Lias, Rmi1, Hnrnpk, Etfbkmt, Tmsb10, Wbp4, Sart1, Elf1, Mrpl12, Bclaf1, Mysm1, Cdk5rap1,
Jade1, Arl6ip1, Ercc6l2, Chrac1, Wnk1, Hdac4, Chchd2, Supt5, Fnip1, B2m, Ier5, Fubp1, Dnajb4, Eif4g2, Txndc9, Eif5b, 1110038F14Rik, Sgk1, B230219D22Rik, Myef2, Ddx39b, 2410002F23Rik, Trap1, Rps8, Rps13,
Jun, Styxl1, Mdh2, Pradc1, Cct7, Dusp1, Rpl10, Map2k2, Kat8, Nubp1, Ogfod1, Nudt21, Kpna2, Tsr1, Sgsm2, Cse1l, Xrcc5, Rpl27, Actr3, Washc4, Canx, Mrfap1, Sphk2, Rpl18, Xpnpep3,
St13, Caprin2, Rpl11, Taf4b, Trappc2b, Oga, Hspb1, Zfp317, Ckap2, Pabpc4, Hmgn2, Aplp2, Zfp207, Ing5, Ier5l, Rapgef6, Tra2b, Naca, G3bp1, Zfp866, Ss18, Rps26, Pnp, Tex30, Bzw1,
Dusp18, 4921536K21Rik, Ywhaq, Drc8, Rps14, Zfp119b, Zfat, H2bc8, H2ac8, Hjurp, A730008H23Rik, Ptp4a1, Eif3a, Esd, Cltc, Fignl1, Isca1, Gtf3c3, Edrf1, Zdhhc13, Nprl3, Atf2, Ensa, Ccnl1, Ube2s,
Mcl1, Errfi1, Hexim2, Unk, Tuba1a, Trp53, Kbtbd7, Atp2c1, Azin1, Smim30, Ptpn2, Ppp1r15a, Plekha4, H4c12, Tmx3, Puf60, Cops4, Txn1, Wars2, Psmd12, Gm33989, Sdc4, H4c8, Nup62, Il4i1b,
Atf5, Rfc5, Fam8a1, Mkrn3, Hspa8, H4c6, Rhbdd3, Ewsr1, Vps25, Ints13, Fgfr1op2, Rps23, 1810009A15Rik, Atxn7l2, Iba57, Tfcp2l1, Dgat1, Luc7l, Rufy1, Tep1, Rbm19, Mapk1, Tmco1, Pkm, Btbd8,
Rpl7l1, Taf15, Map1lc3b, Ndfip2, Micos10, Sfswap, Ccnq, Tmem209, Ssmem1, Cabyr, Carhsp1, H1f5, Hdlbp, Pank4, Med7, Denr, Mrps28, Eif5, Fam133b, Gtf2a1, Spry2, Ska2, Prr11, Ddx42, Ccdc47,
Slc16a1, Qrich1, Tsn, Ncapg, Mms22l, Setd5, Stam, Rpl19, Plekhm3, Srsf1, Srfbp1, Sumo2, Pbld2, Hnrnph3, Ran, Zfp62, Rpl36a, Dido1, Tgfbrap1, Slc5a3, Mrps6, AI597479, Kansl1, Tmem242, H4c1,
Atp6v0a1, Ncoa4, Eef1akmt2, Dzip3, Cip2a, Peli1, Fth1, Tbrg4, Tial1, Srp68, Ndufa10, Copg1, Nop53, Als2, Ndufs3, Kbtbd4, Ddx18, Septin2, Dynlt2a2, Dynlt2a3, Id2, Rbm14, Gm21992, Cap1, Paip2b,
Zfp119a, Rraga, H3c1, Hnrnpdl, Hspa4, Cd164, Pgrmc1, Trmt10a, Mttp, Sertad2, Taf13, Tyw5, Tbc1d14, Maip1, Rnf6, Zfand5, Rbpj, Slc7a5, Mrpl39, Sap18b, Sap18, H2-K1, Slc2a1, Fam149b, Ecd,
Etfrf1, Dnai7, Myh10, Trim28, Psme4, Nop14, Grk4, Arf1, Ppp4r3b, Vmac, Ndufa11, Rad54l2, Nfkbia, Dhx15, Mrpl10, Lrrc46, Maml1, Ulk1, Sack1d, Zranb2, Ccng1, Pttg1, Hmox1, Akap10, Pcid2,
Cul4a, Polr3d, Ddx39a, Tcte3, Hemk2, AU041133, Vps52, Rps18, Ints12, Gstcd, Amotl2, Rpl27a, Ccnyl1, Ier2, Rnf220, Pan3, Ermardl1, Cd2ap, Polr3b, Rcn2, Acp2, Enoph1, Ddx59, Zc3h13, Rpl30,
Zfp959, Tasor, Sec62, Epc2, Rnf4, Gatb, Ccni, 2010109A12Rik, Trip11, Slc5a6, Atraid, H3c2, Snu13, Magoh, Paxip1, S100a11, Rps29, Atp5mc2, Wrap53, Tmem129, Tacc3, Dbi, 3110009E18Rik, Gadd45g, Zfp36l1,
Eif4a3, Uspl1, Rpl39, Klf6, Gtpbp8, Trmo, Sumo1, Slc39a10, Cyth2, Tdp2, Spag9, Acot13, Upf3a, Ube2b, Rnf10, Hells, Eif3d, Kctd18, Mbtps2, Tdrd3, Nars1, Mettl25, Ccdc59, Cox20, Atp6v0c,
Pcf11, Emc4, Ythdc1, Mrpl27, Eme1, Rpl37a, Lcmt2, Mapda, Katna1, Akap1, Rbm8a, Ddx3x, Tmem131, Nptn, Dynlt1b, Epb41l5, H3c3, Mrpl3, Zkscan1, Ncapd2, Mrpl51, Lactb2, Srp54c, Srp54b, Vcl,
Odad4, Vps4b, Med21, Ddit3, Smndc1, Trp53inp1, H1f1, Rpl22l1, Pes1, Strip1, Kctd3, Mycbp2, Tpp2, Vma12, Poldip2, Dnajb9, E2f3, Mrpl58, Zfp867, Mrnip, Sgf29, Mob4, Ackr3, Eif4e2, Clasp1,
Zmpste24, Gid8, Mtmr4, Klhl24, Rpl35a, Iqcg, Dek, Ppp4r3a, Nufip1, Gpalpp1, Itpr1, Med13, Cct2, H3c8, Trappc4, Rps25, Rnf34, Rfx3, Taco1, Klf2, Usp34, Eif3b, Lsm14a, Sin3b, Smc3,
Leng8, Irf1, Casc3, Wdr82, Ssbp1, Kmt2e, Srek1, Wdr77, Atp5pb, Pcmtd1, Pcdh17, Klf11, Prdm9, Nvl, Haus4, Ergic2, Klf4, Mt1, Lin7c, Ramac, Kif20a, Brd8, Cnpy2, Champ1, Stk17b,
H2ac4, Mylip, Atf7ip2, Slc20a1, Set, Rpl7, Zswim3, Acot8, Mob1a, Haus1, Rgcc, Ermardl2, Ptbp1, Nol12, Arrdc2, Tmem185b, Mnt, Frg2f1, Foxj3, Top3a, Smcr8, Fam43a, Rnf149, Hnrnpa0, Bcl2l13,
Ccnt2, Wdr12, Carf, Tomm20, Zfp33b, Exosc10, Acsf3, Obi1, Serbp1, Mettl3, Rala, Uqcrq, Spc25, Ppie, Mre11a, Ankrd49, Mt2, Atic, Mphosph9, Mtrfr, Etaa1, Cops8, Asxl2, Rbm15, Rpl23a,
Hmgb1, Ankfy1, Rrp15, Cpeb4, Rab7, Tnrc6a, Gpr19, 9130401M01Rik, Usp53, Arrdc3, Mis12, Derl2, Btf3, Mob1b, Lmo7, Ubald1, Psmb2, Nmd3, Ctc1, Myl12a, Marchf8, Ube2d2a, Tfrc, Ctdp1, Fancc,
Sp1, Arl4d, Mrpl45, Cr1l, Nol11, Lyrm7, H3c11, Dstn, Kif5b, Tra2a, Id3, Cul5, Rbm25, Cox5b, Ppp2r2a, Ppm1d, Nsrp1, Pxmp2, Pole, Csde1, Rnd3, Fam98b, Btbd10, Srebf1, Sumf1,
Eif4g1, Pbrm1, Crebzf, Ncstn, Copa, Alg8, Ddx1, Nifk, Snrpd1, Vwa8, Eef1ece2, Eef1akmt4, Alg3, Ermard, Seh1l, Pcnp, Nmt1, Rbm33, Slirp, Nrp, Alkbh1, Tubgcp5, Fancl, Mrpl21, Ighmbp2,
Cnbp, Laptm4a, Zfp655, Rps16, Atp5f1a, Saysd1, Matr3, Ift46, Spag7, Afg2a, Nudt6, Spty2d1, Psmg3, Mrpl1, Gtpbp6, Osgepl1, Nsa2, Gfm2, Zdhhc17, Tomt, Lamtor1, Zcwpw2, Azi2, Srsf4, Ilkap,
Ankrd13c, Sirt1, Morc2a, Jtb, Nudt1, Mrpl44, Sugt1, Serinc1, Tubd1, Rps6kb1, Mettl22, Lrif1, Kdsr, Wdr11, Pnisr, Wbp11, BC049715, Dmac2, Pnrc1, Taok1, Nelfb, H3f3a, Tob2, U2surp, Ccdc57,
Selenof, Hspe1, Hspd1, Hs2st1, Hnrnpf, Ppp2r1a, Rfc4, Washc2, H1f0, Rplp2, Uhrf2, Galc, Trim6, Ddrgk1, Thoc1, Pmaip1, Marchf7, Ints7, Dtl, Tbc1d2, Wdr36, Sumo3, Appbp2, Thg1l, Rbbp6
